QUERCETIN
Homo sapiens, Enrichr library DGIdb Drug Targets 2024

Set type: protein targets of a drug or compound
Resource: https://dgidb.org/

Genes (51):
- ABL1 (ABL proto-oncogene 1, non-receptor tyrosine kinase)
- ALDH1A1 (aldehyde dehydrogenase 1 family member A1)
- ALOX15 (arachidonate 15-lipoxygenase)
- ALOX15B (arachidonate 15-lipoxygenase type B)
- APEX1 (apurinic/apyrimidinic endodeoxyribonuclease 1)
- APOB (apolipoprotein B)
- ATAD5 (ATPase family AAA domain containing 5)
- AVPR2 (arginine vasopressin receptor 2)
- BAX (BCL2 associated X, apoptosis regulator)
- BLM (BLM RecQ like helicase)
- CD34 (CD34 molecule)
- CDC25C (cell division cycle 25C)
- CYP19A1 (cytochrome P450 family 19 subfamily A member 1)
- CYP1A1 (cytochrome P450 family 1 subfamily A member 1)
- CYP1A2 (cytochrome P450 family 1 subfamily A member 2)
- CYP2C19 (cytochrome P450 family 2 subfamily C member 19)
- CYP2C9 (cytochrome P450 family 2 subfamily C member 9)
- CYP3A4 (cytochrome P450 family 3 subfamily A member 4)
- DRD1 (dopamine receptor D1)
- E2F1 (E2F transcription factor 1)
- EHMT2 (euchromatic histone lysine methyltransferase 2)
- F2 (coagulation factor II, thrombin)
- FEN1 (flap structure-specific endonuclease 1)
- GALK1 (galactokinase 1)
- GPR35 (G protein-coupled receptor 35)
- GSR (glutathione-disulfide reductase)
- HIF1A (hypoxia inducible factor 1 subunit alpha)
- HPGD (15-hydroxyprostaglandin dehydrogenase)
- HSD17B10 (hydroxysteroid 17-beta dehydrogenase 10)
- HSF1 (heat shock transcription factor 1)
- HSPB1 (heat shock protein family B (small) member 1)
- KDM4E (lysine demethylase 4E)
- MAPK3 (mitogen-activated protein kinase 3)
- MAPT (microtubule associated protein tau)
- MBP (myelin basic protein)
- MPHOSPH8 (M-phase phosphoprotein 8)
- NFKB1 (nuclear factor kappa B subunit 1)
- NFKB2 (nuclear factor kappa B subunit 2)
- PIK3CA (phosphatidylinositol-4,5-bisphosphate 3-kinase catalytic subunit alpha)
- PIK3CB (phosphatidylinositol-4,5-bisphosphate 3-kinase catalytic subunit beta)
- POLB (DNA polymerase beta)
- POLH (DNA polymerase eta)
- POLI (DNA polymerase iota)
- POLK (DNA polymerase kappa)
- PON1 (paraoxonase 1)
- RECQL (RecQ like helicase)
- RELA (RELA proto-oncogene, NF-kB subunit)
- TOP1 (DNA topoisomerase I)
- TOP2A (DNA topoisomerase II alpha)
- XDH (xanthine dehydrogenase)
- YES1 (YES proto-oncogene 1, Src family tyrosine kinase)
